MP:0002774 small prostate gland
Mus musculus, Enrichr library MGI Mammalian Phenotype 2017

Set type: genes associated with a phenotype

Genes (10):
Ar, Egr1, Hoxa13, Kiss1r, Lhb, Lhx3, Ncoa1, Rln1, Srd5a2, Star
